carnitine-acylcarnitine translocase deficiency
Drosophila melanogaster, Alliance of Genome Resources disease annotations

A lipid metabolism disorder characterized by impaired long-chain fatty acid ozidation resulting in fasting-induced hypoketotic hypoglycemia, hyperammonemia, elevated creatine kinase and transaminases, dicarboxylic aciduria, very low free carnitine and abnormal acylcarnitine profile with marked elevation of the long-chain acylcarnitines that has material basis in homozygous or compound heterozygous mutation in the SLC25A20 gene on chromosome 3p21.31.

Identifier: DOID:0111585
Synonyms: CACTD; CACT Deficiency; Carnitine-Acylcarnitine Carrier Deficiency; SLC25A20-RELATED CONDITION
Parent terms: is a autosomal recessive disease; is a lipid metabolism disorder
Evidence codes: IEA electronic annotation

Associated genes (2):
- colt (congested-like trachea): implicated via orthology, IEA based on SLC25A20 (Hsa)
- MME1 (Mitochondrial Magnesium Exporter 1): implicated via orthology, IEA based on SLC25A20 (Hsa)
